Organism: Homo sapiens
Source: Harmonizome dataset COMPARTMENTS Curated Protein Localization Evidence Scores
Set type: cellular component
Association: protein-cellular component associations by integrating evidence from manual literature curation
Measurement: association by literature curation

Genes (9):
PINK1 SIRT2 ADGRG1 EZR GLUL GRM5 GRM3 GFAP SCN7A

Gene list: glial cell projection
A prolongation or process extending from a glial cell. (Gene Ontology, GO_0097386)
